# Progressive visual loss

Organism: Homo sapiens
Source: DisGeNET, all sources
Class: Finding

Score 0.1 to 0.3 (77):
APOE, ARL3, ATP1A3, BRAF, CHM, TPP1, CLN3, CLN5, COL7A1, DCN, CLN8, EPRS1, GALC, GJB2, GUCA1A, CFH, CFHR1, CFI, LRP2, MEN1, MMP1, NEU1, NPHP1, NTRK2, OAT,
OPA1, PCYT1A, PEX1, PEX7, PHYH, PPT1, PRPS1, RDH5, PRPH2, RHO, RLBP1, RPGR, RS1, ATXN7, SH3BP2, SON, TGFBI, UCHL1, ALMS1, TNFRSF11A, AIP, IQCB1, IFT140, MERTK, GJB6,
SDCCAG8, CFHR3, PNPLA6, TREX1, CEP164, IFT54, NPHP3, INVS, SOST, TRIM44, CLN6, WDR19, CDH23, SEMA4A, CARS2, ZNF408, CEP290, COL18A1, C19orf12, HMCN1, ADGRV1, SLC25A46, CDHR1, CFAP418, VPS13B,
NPHP4, CYP4V2

UMLS: C1839364
